# positive regulation of cell activation

Organism: Mus musculus
Source: miEAA, miRPathDB GO Biological process mature

microRNAs (9):
mmu-miR-148a-3p, mmu-miR-148b-3p, mmu-miR-152-3p, mmu-miR-1948-3p, mmu-miR-1960, mmu-miR-3078-5p, mmu-miR-378a-3p, mmu-miR-509-5p, mmu-miR-568
